Organism: Homo sapiens
Source: HGNC gene groups

Members (2):
- GSK3A
- GSK3B

Gene group: Glycogen synthase kinase 3 family (GSK3)
The Glycogen synthase kinase 3 family are constitutively active multi-functional serine/threonine kinases that are involved in diverse physiological pathways ranging from metabolism, cell cycle, gene expression, development and oncogenesis to neuroprotection. References: PMID:8382613, PMID:19366350.
Identifier: HGNC group 3422
Parent terms: subgroup of CMGC kinase families
